nifedipine
Homo sapiens, DSigDB

Evidence: approved drug, ChEMBL activity

Targets (28):
- NFE2L2 (NFE2 like bZIP transcription factor 2): Potency 12995.3 nM
- CYP3A4 (cytochrome P450 family 3 subfamily A member 4): Potency 12589.3 nM; AC50 12589.2 nM; Potency 10000.0 nM; AC50 10000.0 nM
- APBA1 (amyloid beta precursor protein binding family A member 1): IC50 10100.0 nM; IC50 1120.0 nM
- CYP2D6 (cytochrome P450 family 2 subfamily D member 6 (gene/pseudogene))
- VDR (vitamin D receptor): Potency 5623.4 nM; Potency 3548.1 nM; Potency 8912.5 nM; Potency 3162.3 nM
- KDM4E (lysine demethylase 4E): Potency 25118.9 nM; Potency 22387.2 nM; Potency 28183.8 nM; Potency 14125.4 nM
- HPGD (15-hydroxyprostaglandin dehydrogenase): Potency 11220.2 nM
- MAPK1 (mitogen-activated protein kinase 1): Potency 25118.9 nM
- CYP2C19 (cytochrome P450 family 2 subfamily C member 19): Potency 15848.9 nM
- CYP1A2 (cytochrome P450 family 1 subfamily A member 2): AC50 50.12 nM; AC50 39.81 nM
- CACNA1B (calcium voltage-gated channel subunit alpha1 B): IC50 10100.0 nM; IC50 1120.0 nM
- ATXN2 (ataxin 2): Potency 11220.2 nM; Potency 28183.8 nM
- MAPT (microtubule associated protein tau): Potency 12589.3 nM; Potency 3981.1 nM; Potency 19952.6 nM; Potency 14125.4 nM
- HSD17B10 (hydroxysteroid 17-beta dehydrogenase 10): Potency 7943.3 nM; Potency 10000.0 nM
- GMNN (geminin DNA replication inhibitor): Potency 12589.3 nM
- ALDH1A1 (aldehyde dehydrogenase 1 family member A1): Potency 15848.9 nM; Potency 8912.5 nM
- CBX1 (chromobox 1): Potency 35481.3 nM
- BAZ2B (bromodomain adjacent to zinc finger domain 2B): Potency 39810.7 nM
- HIF1A (hypoxia inducible factor 1 subunit alpha): Potency 1000.0 nM; Potency 501.2 nM
- RGS4 (regulator of G protein signaling 4): Potency 2119.2 nM
- ATAD5 (ATPase family AAA domain containing 5): Potency 18348.9 nM; Potency 10322.5 nM
- NR3C1 (nuclear receptor subfamily 3 group C member 1): Potency 31622.8 nM
- EHMT2 (euchromatic histone lysine methyltransferase 2): Potency 11220.2 nM; Potency 2993.5 nM; Potency 4466.8 nM; Potency 14125.4 nM
- CYP2C9 (cytochrome P450 family 2 subfamily C member 9)
- NFKB1 (nuclear factor kappa B subunit 1): Potency 11220.2 nM
- DRD1 (dopamine receptor D1): Potency 2592.8 nM
- MPHOSPH8 (M-phase phosphoprotein 8): Potency 39810.7 nM
- RORC (RAR related orphan receptor C): Potency 66824.2 nM
